Organism: Homo sapiens
Source: ENCODE eCLIP, as collected in the RBP Gene Set Collection v1.0
Content: genes whose RNA carries reproducible eCLIP peaks of the protein in the named cell line

Bound RNAs (137):
ACSM3, AHNAK, AKAP9, ANKRD12, ASH1L, B3GALT1-AS1, BAZ1B, BDP1, BOD1L1, BPTF, BRWD1, CARS1, CCT5, CD2AP, CENPC, CENPF, CEP152, CETN3, CFAP36, CHD2, CHD4, CHML, CIZ1, CKAP5, COG5,
CPED1, CTB-1I21.1, DDX18, DDX5, DENR, DHFR, EIF2S2, EPRS1, FBXL13, FBXW11, FCHO2, FUBP1, FUS, FXR1, GADD45A, GOLGA4, GOLIM4, H1-2, HERC2P3, HMMR, HNRNPA2B1, HNRNPC, HNRNPH3, HSP90AA1, HSP90AB1,
HSP90AB2P, HSPA5, IARS1, IPO5, ITFG1, KCNQ1OT1, KIF20A, KLHDC10, KTN1, LARS1, LDHB, LINC00534, LINC02476, LRBA, MACF1, MALAT1, MBOAT2, METAP2, MIA3, MIR6834, MNAT1, MTND2P28, NAP1L1, NEAT1, NKTR,
NSUN6, NUMA1, OPN3, PABPC1, PCBD2, PCGF3-AS1, PDIA3, PDIA4, PFDN6, PIK3C3, POLR3GL, PPP2R5C, PRAME, PRKAR2B, PRKDC, PRRC2C, RB1CC1, RNA5-8SP6, RPL36A, RPL36A-HNRNPH2, RPS13, RPS20, RSRC2, RSRP1, SCAF11,
SENP5, SLK, SMARCA4, SMARCC1, SMC6, SNHG6, SNORD14B, SNORD54, SON, SRP14, SRPK1, SRPK2, SRSF1, STXBP5, SYCP2L, TAF1, TAX1BP1, TCEA1P2, TCERG1, TMCO1, TRPC4AP, TTC3, U2SURP, UQCRB, USP1,
USP48, VIM, VWDE, WDR75, WRN, XPO1, XRCC5, ZC3H15, ZNF292, ZNF326, ZNF587, ZZZ3

RNA-binding protein and cell line: HLTF K562
